# atrial fibrillation;

Organism: Homo sapiens
Source: Harmonizome dataset GAD Gene-Disease Associations
Set type: disease
Association: gene-disease associations curated from genetic association studies
Measurement: genetic association by data aggregation from genome-wide association and other genetic association studies

A heart conduction disease that is characterized by uncoordinated electrical activity in the heart's upper chambers (the atria), which causes the heartbeat to become fast and irregular and has symptoms palpitations, weakness, fatigue, lightheadedness, dizziness, confusion, shortness of breath and chest pain. (Human Disease Ontology, DOID_0060224)

Genes (13):
ZFHX3 SCN4B SCN2B SCN1B KCNH2 ACE ACE2 CRP SCN5A KCNE1 AGT CETP SCN3B
